Organism: Homo sapiens
Source: Harmonizome dataset HMDB Metabolites of Enzymes
Set type: metabolite
Association: protein-metabolite associations by manual literature curation
Measurement: association by literature curation

Genes (34):
MTTP, CPT1A, MOGAT2, LIPA, MOGAT1, MOGAT3, PNPLA4, CPT2, LIPG, CES1, LIPC, CEL, CPT1B, LIPE, PNPLA3, LIPF, PNLIPRP2, MGLL, APOC3, APOE, P4HB, CETP, CD36, PNLIPRP1, DGAT2,
APOA1, PNLIP, APOA5, SLC27A1, DGAT1, LPL, APOA4, APOB, PLB1

Gene list: TG(14:0/20:1(11Z)/20:4(8Z,11Z,14Z,17Z))
Link: http://www.hmdb.ca/metabolites/HMDB42416
